Organism: Rattus norvegicus
Source: Rat Genome Database Pathway Ontology annotations
Evidence codes: IEA electronic annotation

Genes annotated directly: IEA from KEGG (35):
C7, Il6, Ncam2, Hspa1a, C1qb, Ncam1, Il1b, Hspa5, Notch1, Prnp, C8g, Bax, C8b, Map2k2, Egr1, C1qa, Fyn, Il1a, Lamc1, Map2k1, Stip1, Sod1, C1qc, Casp12, C6,
C8a, C5, Prkacb, Prkaca, Prkx, Mapk3, Mapk1, Ccl5, Elk1, C9

Pathway: prion disease pathway
Prion disease - any of a group of fatal, transmissible neurodegenerative diseases caused by abnormalities of prion protein metabolism, which may result from mutations in the prion protein gene or from infection with pathogenic isoforms of the protein.  Characteristics include neuronal loss, gliosis, and extensive vacuolization of the cerebral cortex. Prion diseases may be sporadic, inherited as an autosomal dominant trait, or acquired. Human diseases include Creutzfeldt-Jakob disease, Gerstmann-Strussler syndrome, fatal familial insomnia, and kuru
Identifier: PW:0000019
Synonyms: prion protein disease pathway; spongiform encephalopathy pathway; transmissible spongiform encephalopathy pathway
Parent terms: is a neurodegenerative pathway
